# Driver genes in OS

Organism: Homo sapiens
Source: IntOGen compendium of mutational cancer drivers

Drivers (14):
- ALDH2 (aldehyde dehydrogenase 2 family member): activating, (2% of 97 samples, TARGET_WXS_OS_2020)
- ARID1A (AT-rich interaction domain 1A): activating, (7% of 29 samples, STJUDE_WGS_D_OS_2018)
- ATRX (ATRX chromatin remodeler): loss of function, (10% of 29 samples, STJUDE_WGS_D_OS_2018); (21% of 14 samples, STJUDE_WGS_M_OS_2018); 2 more
- CDKN2A (cyclin dependent kinase inhibitor 2A): loss of function, (5% of 65 samples, ICGC_WXS_OS_BOCA_UK_2019)
- FAT1 (FAT atypical cadherin 1): activating, (4% of 97 samples, TARGET_WXS_OS_2020)
- IDH1 (isocitrate dehydrogenase (NADP(+)) 1): activating, (57% of 65 samples, ICGC_WXS_OS_BOCA_UK_2019)
- IDH2 (isocitrate dehydrogenase (NADP(+)) 2): activating, (9% of 65 samples, ICGC_WXS_OS_BOCA_UK_2019)
- LRP1B (LDL receptor related protein 1B): activating, (3% of 65 samples, ICGC_WXS_OS_BOCA_UK_2019); (7% of 41 samples, PCAWG_WGS_BONE_OSTEOSARC) | loss of function, (4% of 97 samples, TARGET_WXS_OS_2020)
- MET (MET proto-oncogene, receptor tyrosine kinase): activating, (3% of 97 samples, TARGET_WXS_OS_2020)
- PTCH1 (patched 1): activating, (6% of 65 samples, ICGC_WXS_OS_BOCA_UK_2019)
- RB1 (RB transcriptional corepressor 1): loss of function, (10% of 29 samples, STJUDE_WGS_D_OS_2018); (7% of 97 samples, TARGET_WXS_OS_2020) | ambiguous mode, (5% of 41 samples, PCAWG_WGS_BONE_OSTEOSARC)
- SETD2 (SET domain containing 2, histone lysine methyltransferase): loss of function, (4% of 97 samples, TARGET_WXS_OS_2020)
- TP53 (tumor protein p53): activating, (21% of 29 samples, STJUDE_WGS_D_OS_2018); (14% of 14 samples, STJUDE_WGS_M_OS_2018); 1 more | loss of function, (18% of 65 samples, ICGC_WXS_OS_BOCA_UK_2019); (15% of 97 samples, TARGET_WXS_OS_2020)
- ZFHX3 (zinc finger homeobox 3): loss of function, (2% of 97 samples, TARGET_WXS_OS_2020)

Parent terms: is a Cancer driver genes, all tumour types
